protein localization to microtubule
Bos taurus, Gene Ontology annotations

A process in which a protein is transported to, or maintained at, a microtubule.

Identifier: GO:0035372
Synonyms: protein localisation to microtubule
Parent terms: is a protein localization to microtubule cytoskeleton
Child terms with annotated genes: protein localization to spindle microtubule (1); protein localization to microtubule end (3); protein localization to cytoplasmic microtubule (2)
Aspect: biological process
Evidence codes: IBA biological aspect of ancestor; IEA electronic annotation; ISS sequence or structural similarity

Genes annotated directly (6):
- CRIPT (CXXC repeat containing interactor of PDZ3 domain): involved in, ISS (has input UniProtKB:F1MM66)
- KIF20B (kinesin family member 20B): involved in, IEA
- MAPRE1 (microtubule associated protein RP/EB family member 1): involved in, ISS; IBA
- MAPRE2 (microtubule associated protein RP/EB family member 2): involved in, IBA
- MID1 (midline 1): involved in, IEA
- MID2 (midline 2): involved in, IEA

Further genes annotated to more specific terms (3):
GAS2L2 GAS2L1 ABL1
